Phenotype: abnormal RNA catabolic process
Species: Schizosaccharomyces pombe
Database: PomBase single-locus phenotype annotations
Description: A cellular process phenotype in which an RNA catabolic process is abnormal.
Identifier: FYPO:0003551
Synonyms: abnormal RNA breakdown; abnormal RNA catabolism; abnormal RNA degradation
Parent terms: is a abnormal metabolic process
Child terms with annotated genes: abnormal RNA catabolic process during vegetative growth (20); decreased RNA catabolic process (20); increased RNA catabolic process (7)

Genes whose perturbation gives this phenotype (3):
- dis3 (3'-5' exoribonuclease subunit Dis3): dis3-54 (amino_acid_mutation, Not assayed or wild type, transcript expression level) PMID:24493644
- red1 (protein Red1): red1delta (deletion, transcript expression level) PMID:24493644
- rrp6 (exosome 3'-5' exoribonuclease subunit Rrp6): rrp6delta (deletion, transcript expression level) PMID:24493644

Further genes annotated to more specific terms (25):
- pek1 (MAP kinase kinase Pek1)
- zfs1 (zinc finger protein)
- rae1 (nucleoporin Rae1)
- red5 (zinc finger CCCH domain-containing protein)
- pka1 (cAMP-dependent protein kinase catalytic subunit Pka1)
- npp106 (nucleoporin Npp106)
- pmk1 (MAP kinase Pmk1)
- cid13 (cytoplasmic poly(A) polymerase Cid13)
- isp6 (vacuolar serine protease Isp6)
- crp79 (poly(A)-binding protein Crp79)
- nrd1 (RNA-binding protein Nrd1)
- rnc1 (RNA-binding protein Rnc1)
- dri1 (RNA-binding protein involved in heterochromatin assembly Dri1)
- scw1 (RNA-binding protein Scw1)
- arz1 (armadillo repeat-containing zfs1 target protein 1)
- pof8 (LARP7 family RNA-binding protein Pof8/Lar7)
- ste11 (DNA-binding transcription factor Ste11)
- rpm1 (3' ssRNA-specific 3'-to-5' exonuclease)
- upf1 (ATP-dependent RNA helicase Upf1)
- cdc4 (myosin II light chain cdc4)
- cid14 (TRAMP complex poly(A) polymerase subunit Cid14)
- pab2 (poly(A)-binding protein Pab2)
- cid16 (poly(A) polymerase Cid16)
- efm2 (methyltransferase Rrg1)
- pnu1 (endodeoxyribonuclease Pnu1)
